# CAMK2N1

Organism: Homo sapiens
Source: miEAA, miRTarBase mature

microRNAs (51):
- hsa-miR-1224-5p
- hsa-miR-1238-3p
- hsa-miR-1281
- hsa-miR-140-5p
- hsa-miR-22-3p
- hsa-miR-224-3p
- hsa-miR-2355-3p
- hsa-miR-3150b-3p
- hsa-miR-3183
- hsa-miR-342-3p
- hsa-miR-3613-3p
- hsa-miR-3660
- hsa-miR-3672
- hsa-miR-3912-5p
- hsa-miR-3915
- hsa-miR-4256
- hsa-miR-4279
- hsa-miR-4329
- hsa-miR-4455
- hsa-miR-452-3p
- hsa-miR-4526
- hsa-miR-4646-3p
- hsa-miR-4684-3p
- hsa-miR-4689
- hsa-miR-4723-3p
- hsa-miR-4762-3p
- hsa-miR-4772-3p
- hsa-miR-4784
- hsa-miR-495-5p
- hsa-miR-514a-3p
- hsa-miR-514b-3p
- hsa-miR-518a-5p
- hsa-miR-522-3p
- hsa-miR-526b-5p
- hsa-miR-527
- hsa-miR-548aw
- hsa-miR-574-5p
- hsa-miR-590-3p
- hsa-miR-6072
- hsa-miR-6505-3p
- hsa-miR-670-3p
- hsa-miR-6719-3p
- hsa-miR-6730-3p
- hsa-miR-6769b-3p
- hsa-miR-6858-5p
- hsa-miR-6864-3p
- hsa-miR-6867-5p
- hsa-miR-6891-3p
- hsa-miR-7111-3p
- hsa-miR-873-3p
- hsa-miR-891b
